pentose-phosphate shunt, non-oxidative branch
Candidozyma auris, Gene Ontology annotations

The branch of the pentose-phosphate shunt which does not involve oxidation reactions. It comprises a series of sugar phosphate interconversions, starting with ribulose 5-P and producing fructose 6-P and glyceraldehyde 3-P.

Identifier: GO:0009052
Synonyms: pentose phosphate pathway, non-oxidative branch; pentose phosphate shunt, non-oxidative branch; pentose-phosphate pathway, non-oxidative branch
Parent terms: is a generation of precursor metabolites and energy; is a glyceraldehyde-3-phosphate metabolic process; part of pentose-phosphate shunt
Aspect: biological process
Evidence codes: IEA electronic annotation

Genes annotated directly (2):
- B9J08_000186: acts upstream of or within, IEA
- CJI97_000188: acts upstream of or within, IEA
